# B cell, Kidney, Renal Cell Carcinoma

Organism: Mus musculus
Source: CellMarker 2.0
Tissue: Kidney
Condition: Renal Cell Carcinoma

Marker genes (2):
- Cd19 (CD19 antigen): experiment (PMID 33711273)
- Ms4a1 (membrane-spanning 4-domains, subfamily A, member 1): experiment (PMID 33711273)

Cell Ontology: CL:0000236
Papers: Progressive immune dysfunction with advancing disease stage in renal cell carcinoma. Cancer cell 2021 (PMID 33711273)
